Cell type: Myeloid cell, Ascites, Ovarian Cancer
Species: Homo sapiens
Database: CellMarker 2.0
Cell Ontology: CL:0000763
Papers: Immune profiling and identification of prognostic immune-related risk factors in human ovarian cancer. Oncoimmunology 2019 (PMID 30713791)
Tissue: Ascites
Condition: Ovarian Cancer

Marker genes (1):
- CD33 (CD33 molecule): experiment (PMID 30713791)
